Set: gemin5
Species: Homo sapiens
Database: Harmonizome dataset GeneRIF Biological Term Annotations
Description: gem (nuclear organelle) associated protein 5. This gene encodes a WD repeat protein that is a component of the survival of motor neurons (SMN) complex. The SMN complex plays a critical role in mRNA splicing through the assembly of spliceosomal small nuclear ribonucleoproteins (snRNPs), and may also mediate the assembly and transport of other classes of ribonucleoproteins. The encoded protein is the snRNA-binding component of the SMN complex. Dysregulation of this gene may play a role in alternative mRNA splicing and tumor cell motility. Alternatively spliced transcript variants encoding multiple isoforms have been observed for this gene. [provided by RefSeq, Nov 2011] (NCBI Entrez Gene Database, 25929)
Set type: biological term
Association: gene-biological term associations from literature-supported statements describing functions of genes
Measurement: association by literature curation

Genes (3):
MAPK8, MAP3K5, GEMIN5
